# extrinsic component of mitochondrial inner membrane

Organism: Caenorhabditis elegans
Source: Gene Ontology annotations
Aspect: cellular component
Evidence codes: IEA electronic annotation; ISS sequence or structural similarity

The component of mitochondrial inner membrane consisting of gene products and protein complexes that are loosely bound to one of its surfaces, but not integrated into the hydrophobic region.

Genes annotated directly (6):
- coq-3 (Ubiquinone biosynthesis O-methyltransferase, mitochondrial): located in, IEA; ISS PMID:12709403
- coq-1 (All trans-polyprenyl-diphosphate synthase PDSS1): located in, ISS PMID:12709403
- coq-5 (2-methoxy-6-polyprenyl-1,4-benzoquinol methylase, mitochondrial): located in, IEA
- clk-1 (NADPH-dependent 3-demethoxyubiquinone 3-hydroxylase, mitochondrial): located in, IEA
- coq-4 (Ubiquinone biosynthesis protein coq-4, mitochondrial): located in, IEA; ISS PMID:12709403
- coq-6 (Ubiquinone biosynthesis monooxygenase COQ6, mitochondrial): located in, IEA

Identifier: GO:0031314
Parent terms: is a extrinsic component of organelle membrane; part of mitochondrial inner membrane
